Relations of Saccharomyces cerevisiae SEC63 in curated interaction databases, through Pathway Commons

SEC63 interacts with CCT6 (IntAct) [PMID 19536198]; CDC73 (IntAct) [PMID 19536198]; CDH1 (IntAct) [PMID 19536198]; COG3 (IntAct) [PMID 19536198]; ELF1 (IntAct) [PMID 19536198]; ENO1 (IntAct) [PMID 19536198]; ENO2 (IntAct) [PMID 19536198]; FAR1 (IntAct) [PMID 19536198]; IDH2 (IntAct) [PMID 19536198]; ISM1 (IntAct) [PMID 19536198]; MON2 (IntAct) [PMID 19536198]; NAB2 (BioGRID) [PMID 19840948]; PGK1 (IntAct) [PMID 19536198]; PIF1 (IntAct) [PMID 19536198]; RIF1 (IntAct) [PMID 19536198]; RPS17B (BioGRID) [PMID 22940862]; RPS3 (BioGRID) [PMID 22940862]; RTP1 (IntAct) [PMID 19536198]; SEC62 (IntAct/BioGRID) [PMID 2000150, 9019409, 9252322, 10436009, 11071912, 11251072 and 7 more]; SEM1 (IntAct) [PMID 19536198]; SNT1 (IntAct) [PMID 19536198]; SSA1 (IntAct/BioGRID) [PMID 19536198, 22940862]; SSA2 (IntAct/BioGRID) [PMID 16429126, 22940862]; SSH1 (IntAct/BioGRID) [PMID 16093310]; SWI5 (IntAct) [PMID 19536198].
SEC63 interacts with URB1 (IntAct) [PMID 19536198]; UTP23 (IntAct) [PMID 19536198]; VPS35 (IntAct) [PMID 19536198]; WBP1 (IntAct/BioGRID) [PMID 16093310]; YAP1 (IntAct) [PMID 19536198].
SEC63 is in a complex with SEC62 (IntAct) [PMID 14681455].